Disease: cryptorchidism
Species: Xenopus tropicalis
Database: Alliance of Genome Resources disease annotations
Description: A developmental defect in which a TESTIS or both TESTES failed to descend from high in the ABDOMEN to the bottom of the SCROTUM. Testicular descent is essential to normal SPERMATOGENESIS which requires temperature lower than the BODY TEMPERATURE. Cryptorchidism can be subclassified by the location of the maldescended testis.
Identifier: DOID:11383
Synonyms: Abdominal Cryptorchidism; Bilateral Cryptorchidism; Cryptorchidism, Unilateral Or Bilateral; Cryptorchism; Inguinal Cryptorchidism; Undescended Testes
Parent terms: is a disorder of sexual development; is a testicular disease
Child terms with annotated genes: 3MC syndrome 2 (1); frontonasal dysplasia 2 (1)
Evidence codes: IEA electronic annotation

Associated genes (20):
- alpl (alkaline phosphatase, liver/bone/kidney): implicated via orthology, IEA based on PHO8 (Sce)
- hoxd13 (homeobox D13): implicated via orthology, IEA based on HOXD13 (Hsa)
- alpi (alkaline phosphatase, intestinal, gene 1): implicated via orthology, IEA based on PHO8 (Sce)
- sts (steroid sulfatase): marker via orthology, IEA based on Sts (Rno)
- rxfp2 (relaxin family peptide receptor 2): implicated via orthology, IEA based on RXFP2 (Hsa)
- gata4 (GATA binding protein 4): implicated via orthology, IEA based on GATA4 (Hsa)
- esr1 (estrogen receptor 1): marker via orthology, IEA based on Esr1 (Rno)
- casp3.2 (caspase 3, gene 2): marker via orthology, IEA based on Casp3 (Rno)
- adamts16 (ADAM metallopeptidase with thrombospondin type 1 motif 16): implicated via orthology, IEA based on Adamts16 (Rno)
- fas (Fas cell surface death receptor): marker via orthology, IEA based on Fas (Rno)
- htra2 (htra serine peptidase 2): marker via orthology, IEA based on Htra2 (Rno)
- gfer (growth factor, augmenter of liver regeneration): marker via orthology, IEA based on Gfer (Rno)
- igf1r (insulin like growth factor 1 receptor): marker via orthology, IEA based on Igf1r (Rno)
- kdm5a (lysine demethylase 5A): marker via orthology, IEA based on Kdm5a (Rno)
- ngf (nerve growth factor): marker via orthology, IEA based on Ngf (Rno)
- ar (androgen receptor): implicated via orthology, IEA based on AR (Hsa)
- hsf1 (heat shock transcription factor 1): marker via orthology, IEA based on Hsf1 (Rno)
- syne2 (spectrin repeat containing, nuclear envelope 2): implicated via orthology, IEA based on Syne2 (Rno)
- alpi.2 (alkaline phosphatase, intestinal, gene 2): implicated via orthology, IEA based on PHO8 (Sce)
- anxa5 (annexin A5): marker via orthology, IEA based on Anxa5 (Rno)

Further genes annotated to more specific terms (2):
- colec11 (collectin subfamily member 11)
- alx4 (ALX homeobox 4)
